# recurrent respiratory papillomatosis

Organism: Homo sapiens
Source: Alliance of Genome Resources disease annotations
Evidence codes: IAGP association of genotype and phenotype; IEP expression pattern

A respiratory system benign neoplasm that is characterized by recurrent wart-like growths on the surface of the larynx, trachea, or lungs, commonly caused by human papillomavirus types 6 and 11.

Associated genes (13):
- CD274 (CD274 molecule): marker, IEP PMID:22322668
- FOXP3 (forkhead box P3): implicated, IAGP PMID:28298239
- GSDMB (gasdermin B): marker, IEP PMID:32491958
- HLA-DQB1 (major histocompatibility complex, class II, DQ beta 1): implicated, IAGP PMID:15336778; IAGP PMID:19861144
- HLA-DRB1 (major histocompatibility complex, class II, DR beta 1): implicated, IAGP PMID:15336778
- IL32 (interleukin 32): marker, IEP PMID:24015634
- KIR2DS1 (killer cell immunoglobulin like receptor, two Ig domains and short cytoplasmic tail 1): implicated, IAGP PMID:19861144
- KIR2DS5 (killer cell immunoglobulin like receptor, two Ig domains and short cytoplasmic tail 5): implicated, IAGP PMID:19861144
- KIR3DS1 (killer cell immunoglobulin like receptor, three Ig domains and short cytoplasmic tail 1): implicated, IAGP PMID:19861144
- NLRP1 (NLR family pyrin domain containing 1): implicated, IAGP
- NLRP3 (NLR family pyrin domain containing 3): marker, IEP PMID:32491958
- PDCD1 (programmed cell death 1): marker, IEP PMID:22322668
- TAP1 (transporter 1, ATP binding cassette subfamily B member): implicated, IAGP PMID:14976605

Identifier: DOID:0081463
Synonyms: congenital juvenile recurrent respiratory papillomatosis; JRRP; juvenile laryngeal papilloma; Juvenile-onset recurrent respiratory papillomatosis; Laryngeal papilloma, recurrent; Recurrent Respiratory Papillomatosis
Parent terms: is a respiratory system benign neoplasm; is a Human papillomavirus infectious disease; is a papilloma; is a Respiratory Tract Infections
